mitochondrial complex IV deficiency nuclear type 23
Danio rerio, Alliance of Genome Resources disease annotations

A cytochrome-c oxidase deficiency disease characterized by infantile onset encephalopathy that has material basis in homozygous mutation in the COX11 gene on chromosome 17q22.

Identifier: DOID:0070485
Synonyms: MC4DN23
Parent terms: is a autosomal recessive disease; is a cytochrome-c oxidase deficiency disease
Evidence codes: IEA electronic annotation

Associated genes (1):
- cox11 (cytochrome c oxidase copper chaperone COX11): implicated via orthology, IEA based on COX11 (Hsa), COX11 (Sce)
